# Zollinger-Ellison syndrome

Organism: Xenopus tropicalis
Source: Alliance of Genome Resources disease annotations
Evidence codes: IEA electronic annotation

A syndrome that is characterized by the development of a one or more tumors (gastrinoma) in the pancreas, duodenum, or both that secrete excessive levels of gastrin, a hormone that stimulates production of acid by the stomach.

Associated genes (3):
- alb (albumin): marker via orthology, IEA based on ALB (Hsa)
- egf (epidermal growth factor): implicated via orthology, IEA based on EGF (Hsa)
- igf1r (insulin like growth factor 1 receptor): marker via orthology, IEA based on IGF1R (Hsa)

Identifier: DOID:0050782
Parent terms: is a peptic ulcer disease; is a stomach disease; is a Paraneoplastic Endocrine Syndromes; is a Gastrointestinal Neoplasms
